PAPLN (Homo sapiens): relations recorded in curated interaction databases

PAPLN interacts with B3GLCT (IntAct/BioGRID) [PMID 28514442, 33961781]; BCAT1 (BioGRID) [PMID 33961781]; CFC1 (BioGRID) [PMID 33961781]; CUL3 (BioGRID) [PMID 35563538]; DPY19L3 (IntAct/BioGRID) [PMID 28514442, 33961781]; KIF14 (BioGRID) [PMID 31586073]; KIF2C (IntAct/BioGRID) [PMID 28514442, 33961781]; KLHL36 (IntAct/BioGRID) [PMID 28514442, 33961781]; NIF3L1 (IntAct/BioGRID) [PMID 28514442, 33961781]; PITRM1 (BioGRID) [PMID 33961781]; PKM (IntAct/BioGRID) [PMID 28514442]; SDF2L1 (BioGRID) [PMID 33961781]; SDHB (BioGRID) [PMID 33961781]; TFAP2C (IntAct) [PMID 24835590]; THOP1 (IntAct/BioGRID) [PMID 28514442, 33961781]; TOP3B (BioGRID) [PMID 35748872]; ZNF507 (IntAct/BioGRID) [PMID 28514442, 33961781].